Gene set: Human rhinovirus A58 1D
Species: Homo sapiens
Database: Enrichr library Virus-Host PPI P-HIPSTer 2020
Set type: human proteins that interact, or are predicted to interact, with a virus or viral protein
Resource: http://phipster.org/

Genes (31):
- APP (amyloid beta precursor protein)
- ATM (ATM serine/threonine kinase)
- BAG3 (BAG cochaperone 3)
- CD8A (CD8 subunit alpha)
- CDK2 (cyclin dependent kinase 2)
- CSNK2A1 (casein kinase 2 alpha 1)
- CUL1 (cullin 1)
- ELAVL1 (ELAV like RNA binding protein 1)
- EP300 (EP300 lysine acetyltransferase)
- FN1 (fibronectin 1)
- GRB2 (growth factor receptor bound protein 2)
- GSK3B (glycogen synthase kinase 3 beta)
- ICAM1 (intercellular adhesion molecule 1)
- LILRB1 (leukocyte immunoglobulin like receptor B1)
- NPM1 (nucleophosmin 1)
- PFAS (phosphoribosylformylglycinamidine synthase)
- SFN (stratifin)
- SRC (SRC proto-oncogene, non-receptor tyrosine kinase)
- SRPK2 (SRSF protein kinase 2)
- STAT1 (signal transducer and activator of transcription 1)
- STAT3 (signal transducer and activator of transcription 3)
- SUMO2 (small ubiquitin like modifier 2)
- TRIB3 (tribbles pseudokinase 3)
- VARS1 (valyl-tRNA synthetase 1)
- VCAM1 (vascular cell adhesion molecule 1)
- YWHAB (tyrosine 3-monooxygenase/tryptophan 5-monooxygenase activation protein beta)
- YWHAE (tyrosine 3-monooxygenase/tryptophan 5-monooxygenase activation protein epsilon)
- YWHAG (tyrosine 3-monooxygenase/tryptophan 5-monooxygenase activation protein gamma)
- YWHAH (tyrosine 3-monooxygenase/tryptophan 5-monooxygenase activation protein eta)
- YWHAQ (tyrosine 3-monooxygenase/tryptophan 5-monooxygenase activation protein theta)
- YWHAZ (tyrosine 3-monooxygenase/tryptophan 5-monooxygenase activation protein zeta)
